# histidinol dehydrogenase activity

Organism: Pseudomonas aeruginosa PAO1
Source: Gene Ontology annotations
Aspect: molecular function
Evidence codes: IBA biological aspect of ancestor; IEA electronic annotation

Catalysis of the reaction: H2O + L-histidinol + 2 NAD+ = 3 H+ + L-histidine + 2 NADH.

Genes annotated directly (1):
- hisD (histidinol dehydrogenase): enables, IEA; IBA

Identifier: GO:0004399
Parent terms: is a oxidoreductase activity, acting on the CH-OH group of donors, NAD or NADP as acceptor
